MHC class I deficiency
Xenopus laevis, Alliance of Genome Resources disease annotations

A severe combined immunodeficiency that is characterized by recurrent bacterial, viral, and fungal infections, especially of the lung, and sterile necrotizing granulomas of the skin, develops_from deficiency or decreased surface expression of MHC Class I, has material basis in autosomal recessive inheritance of mutation affecting MHC Class I production or expression and frequently involves TAP1 and TAP2 subunits, and is typically asymptomatic in infancy.

Identifier: DOID:0060009
Synonyms: Bare Lymphocyte Syndrome, Type 1; Bare Lymphocyte Syndrome, Type I; BLSI; BLS, Type I; HLA class I deficiency
Parent terms: is a severe combined immunodeficiency
Evidence codes: IEA electronic annotation

Associated genes (3):
- tap2.L (transporter 2, ATP-binding cassette, sub-family B (MDR/TAP) L homeolog): implicated via orthology, IEA based on TAP2 (Hsa)
- tapbp.L (TAP binding protein (tapasin) L homeolog): implicated via orthology, IEA based on TAPBP (Hsa)
- tapbp.S (TAP binding protein (tapasin) S homeolog): implicated via orthology, IEA based on TAPBP (Hsa)
